Organism: Homo sapiens
Source: Enrichr library BioPlex 2017
Set type: proteins that physically interact with the named protein or belong to its complex
Resource: http://bioplex.hms.harvard.edu/

Genes (17):
COQ8B, CSGALNACT2, CYBC1, DNAJC19, EIF2B1, EIF2B3, EIF2B4, EIF2B5, EMC7, FAM20B, GALNT1, GLT8D1, KCNJ8, ORC4, PIGH, SPPL2B, TNPO3

Set: P2RX4
